increased cell proliferation
Mus musculus (genes given as human orthologs), Harmonizome dataset MPO Gene-Phenotype Associations

increase in the expansion rate of a cell population by cell division (Mammalian Phenotype Ontology, MP_0000351)

Link: http://www.informatics.jax.org/searches/Phat.cgi?id=MP:0000351
Set type: phenotype
Association: gene-phenotype associations from phenotyping studies of knockout mice
Measurement: association by various assays depending on phenotype

Genes (138):
A4GNT ABL1 ACP1 ADRA2B AGR2 ALMS1 AMBRA1 APAF1 APC ASXL1 BAG6 BARX1 BCL2 BRAF BRCA1 CACYBP CAV1 CBX7 CCNE1 CD28 CDC25A CDKN1A CDKN2A CDKN2B CEBPD
CHST14 CHUK CLDN4 COL1A1 CRH CST6 CTSV CYLD DDR1 DOK1 DSTN EDNRB EEF1E1 EGR2 EHD4 EN1 ENTPD5 ETS1 FAS FBXO4 FGFR3 FLG GADD45A GCM1 GDNF
GIPC1 GRHL3 HINT1 HMGN1 HNF1A HTATIP2 IFNG IFNGR1 IGF2 IL6ST ING1 IP6K2 IRF6 JDP2 JUND KDF1 KLF10 KRAS KRT16 KRT7 KRT9 LATS1 LRIG1 LUM MAPT
MDM2 MKS1 MTA2 MTSS1 MTUS1 MUC2 MYH11 NCOA5 NFE2L2 NKX3-1 NONO NR1H4 NTN4 NUPR1 OPRM1 PAK2 PAQR3 PATZ1 PDGFRA PHF14 PIK3CA PIP PKD1 PKD2 PKP3
PLG PML PMP22 POMC PPARD PTPN11 PTPN6 PTPRF RASSF9 RB1 RBL1 RELB RET RNF128 ROBO1 RPL27A RRM2B SEC61A1 SERPINE2 SGPP1 SH2B3 SHARPIN SKI SLC26A3 SLC27A4
SPI1 SPTAN1 SULF1 SULF2 TAF4 TCF3 TGFBR2 TIMD4 TNFRSF9 TOB1 TP53 TRIM24 VCL
